Retinal cone dystrophy 4
Homo sapiens, Enrichr library Rare Diseases AutoRIF ARCHS4 Predictions

Set type: genes associated with a disease
Resource: https://amp.pharm.mssm.edu/geneshot/

Genes (200):
TECTA, ALMS1, NLRP13, DCDC2C, EBLN1, ABCC6P1, NLRP5, TXNDC2, DDX4, FAM228A, H1-1, RNF34, COX8C, NLRP4, CABS1, STAG3, OR2H1, C11orf40, RP11-360D2.1, IWS1, FIGLA, ACCSL, ZNF840P, IPO8, TUBB8P10,
CIMAP1D, DCDC2, TGM7, RP11-1023L17.2, SPATA31C2, WEE2, LRTM3, BMP6, ADAD1, HOMER2P1, SLC6A5, MICAL2, ZC2HC1B, GARIN3, TBC1D28, TENT4A, HENMT1, PCP4L1, NLRP9, FAM13A, RIIAD1, GNAT1, SPATA31F2P, RP11-384K6.6, MAEL,
DPPA5, DRICH1, SPATA31D1, GTSF1L, TUBB8B, OTX2, RNF17, KPNA7, ZAR1, ARB2BP, FAM220A, NCAPD2P1, CDK7, RNF38, GNA14, USP2, UBE2U, SOHLH2, PNLDC1, HSF2BP, C20orf173, GPHA2, TPRXL, RGR, ZSWIM3,
PI16, PRM1, TDRD10, UBE2Q2, RCVRN, REC114, CH507-42P11.2, SPATA31A1, HNRNPA1P8, RLBP1, TUBBP5, OOSP1, AC010731.6, TCL1A, OOEP, USH2A, NSUN4, SLC22A8, DMRTB1, MYO1H, ZNF215, OR7E104P, GEMIN5, STK31, NRL,
TRIM77, SH2D4A, CCNB3, ACTL8, ZNF155, RP3-454G6.2, UNC13C, SPATA31F1, SAXO1, NLRP11, IMPG2, KHDC3L, OOSP2, PABPN1L, SRRM5, AURKC, AXDND1, CNBD1, GTF2IP12, BCO1, ALG1L15P, SPDYC, DAZL, RP11-798K23.3, RPE65,
PTTG1, AC010091.1, TDRD1, RBM46, MSRA, ZIM2, CCDC27, TUBB8P9, IQUB, TRIM42, MYH15, DNMT1, RP1-253B10.1, ESCO2, USP6, RP11-723O4.6, PCARE, TPD52L3, CCDC54, HDGFL1, TUBB8P7, FSCB, TUBB8P4, C10orf120, TMEM191C,
PAIP1, DNAI7, LRRC37A3, KIF2B, ASS1P11, ABCA4, SPZ1, ZP2, PDE8B, RGS22, IMPG1, ANKRD26P1, GABRR3, ZP4, GOLGA8F, GDF9, DPPA3, RBP3, ANO2, EZHIP, EIF4E1B, RP11-1379J22.7, CFAP58, DLGAP5, GTF2A1L,
PROSER1, PKD1L3, OR7E156P, H1-8, ULK4, SOX30, TCP11, CALR3, ZAR1L, BCL2L10, MKRN6P, ARMC2, RP11-98J23.1, BTG4, RNF148, SSMEM1, DEPDC7, BOD1, TUBB7P, OR8G5, AC226119.4, SUPT20HL2, SMKR1, TUBB8, HMGB4
